DevR-2 iModulon
Mycobacterium tuberculosis H37Rv, iModulonDB, dataset modulome

Regulator: devR
Function: Transcription factor that is one of the primary regulators of hypoxia onset response
Category: Redox
Overlap with the known regulon: precision 5%, recall 41%
Method: independent component analysis of an RNA expression compendium
Expression variance explained: 2.50%

Member genes:
- Rv0079: hypothetical protein [Translation, ribosomal structure and biogenesis]
- Rv0083: oxidoreductase [Energy production and conversion]
- Rv0569: hypothetical protein [Signal transduction mechanisms]
- nrdZ (Rv0570): vitamin B12-dependent ribonucleoside-diphosphate reductase [Nucleotide transport and metabolism]
- Rv0571c: hypothetical protein [Function unknown]
- Rv0572c: hypothetical protein
- pncB2 (Rv0573c): nicotinic acid phosphoribosyltransferase PncB2 [Nucleotide transport and metabolism]
- Rv0574c: hypothetical protein [Cell wall/membrane/envelope biogenesis]
- Rv1735c: membrane protein [Inorganic ion transport and metabolism]
- Rv1735a: hypothetical protein [Inorganic ion transport and metabolism]
- narX (Rv1736c): nitrate reductase-like protein NarX [Energy production and conversion]
- narK2 (Rv1737c): nitrate/nitrite transporter [Inorganic ion transport and metabolism]
- Rv1738: hypothetical protein [Function unknown]
- Rv1812c: dehydrogenase [Energy production and conversion]
- ctpF (Rv1997): cation transporter ATPase F [Inorganic ion transport and metabolism]
- Rv2003c: hypothetical protein [Secondary metabolites biosynthesis, transport, and catabolism]
- Rv2004c: hypothetical protein [Function unknown]
- Rv2005c: universal stress protein [Signal transduction mechanisms]
- otsB1 (Rv2006): trehalose-6-phosphate phosphatase OtsB [Carbohydrate transport and metabolism]
- fdxA (Rv2007c): ferredoxin [Energy production and conversion]
- dosT (Rv2027c): two component sensor histidine kinase DosT [Nucleotide transport and metabolism]
- Rv2028c: universal stress protein [Signal transduction mechanisms]
- pfkB (Rv2029c): 6-phosphofructokinase PfkB [Coenzyme transport and metabolism]
- Rv2030c: hypothetical protein [Function unknown]
- TB31.7 (Rv2623): universal stress protein [Signal transduction mechanisms]
- Rv2624c: universal stress protein [Signal transduction mechanisms]
- Rv2625c: zinc metalloprotease Rip3 [Function unknown]
- hrp1 (Rv2626c): hypoxic response protein [Function unknown]
- Rv2627c: hypothetical protein [Function unknown]
- Rv2628: hypothetical protein
- Rv2629: hypothetical protein [Translation, ribosomal structure and biogenesis]
- Rv2630: hypothetical protein [Function unknown]
- Rv2631: RNA-splicing ligase RtcB [Function unknown]
- tgs1 (Rv3130c): diacyglycerol O-acyltransferase [Lipid transport and metabolism]
- devS (Rv3132c): two component sensor histidine kinase DevS [Nucleotide transport and metabolism]
- devR (Rv3133c): two component transcriptional regulator DevR [Transcription]
- Rv3134c: universal stress protein [Signal transduction mechanisms]
